GO term: intraciliary retrograde transport
Species: Xenopus laevis
Database: Gene Ontology annotations
Description: The directed movement of large protein complexes along microtubules from the tip of a cilium (also called flagellum) toward the cell body, mediated by motor proteins.
Identifier: GO:0035721
Synonyms: intraflagellar retrograde transport
Parent terms: is a intraciliary transport
Aspect: biological process
Evidence codes: IEA electronic annotation; ISS sequence or structural similarity

Genes annotated directly (4):
- wdr35.S (WD repeat domain 35 S homeolog): acts upstream of or within, IEA
- dync2li1.S (dynein, cytoplasmic 2, light intermediate chain 1 S homeolog): acts upstream of or within, IEA
- wdr19.L (WD repeat domain 19 L homeolog): acts upstream of or within, IEA
- ift43.L (intraflagellar transport 43 L homeolog): acts upstream of or within, ISS
